microRNA set: regulation of gene expression by genomic imprinting (GO:0006349)
Species: Rattus norvegicus
Database: miEAA, GO Annotations indirect mature

microRNAs (2):
- rno-miR-132-3p
- rno-miR-29b-3p
